regulation of alternative mRNA splicing, via spliceosome (GO:0000381)
Homo sapiens, miEAA, GO Annotations indirect mature

microRNAs (1221):
hsa-let-7a-2-3p, hsa-let-7a-3p, hsa-let-7a-5p, hsa-let-7b-3p, hsa-let-7b-5p, hsa-let-7c-3p, hsa-let-7c-5p, hsa-let-7d-3p, hsa-let-7d-5p, hsa-let-7e-5p, hsa-let-7f-1-3p, hsa-let-7f-2-3p, hsa-let-7f-5p, hsa-let-7g-3p, hsa-let-7g-5p, hsa-let-7i-5p, hsa-miR-1-3p, hsa-miR-100-5p, hsa-miR-101-3p, hsa-miR-103a-3p, hsa-miR-105-5p, hsa-miR-106a-3p, hsa-miR-106a-5p, hsa-miR-106b-5p, hsa-miR-107,
hsa-miR-10a-5p, hsa-miR-10b-3p, hsa-miR-10b-5p, hsa-miR-1179, hsa-miR-1183, hsa-miR-1185-1-3p, hsa-miR-1185-2-3p, hsa-miR-1199-3p, hsa-miR-1199-5p, hsa-miR-1200, hsa-miR-1205, hsa-miR-1207-3p, hsa-miR-1207-5p, hsa-miR-122-5p, hsa-miR-1226-5p, hsa-miR-1227-5p, hsa-miR-1229-3p, hsa-miR-122b-3p, hsa-miR-122b-5p, hsa-miR-1233-5p, hsa-miR-1236-3p, hsa-miR-124-3p, hsa-miR-124-5p, hsa-miR-1245b-3p, hsa-miR-1245b-5p,
hsa-miR-1249-5p, hsa-miR-1250-3p, hsa-miR-1252-3p, hsa-miR-1253, hsa-miR-125a-3p, hsa-miR-125a-5p, hsa-miR-125b-2-3p, hsa-miR-125b-5p, hsa-miR-126-3p, hsa-miR-126-5p, hsa-miR-1260b, hsa-miR-1262, hsa-miR-1264, hsa-miR-1266-3p, hsa-miR-1266-5p, hsa-miR-1267, hsa-miR-127-5p, hsa-miR-1270, hsa-miR-1271-3p, hsa-miR-1273h-5p, hsa-miR-1276, hsa-miR-1277-5p, hsa-miR-1278, hsa-miR-128-1-5p, hsa-miR-128-2-5p,
hsa-miR-128-3p, hsa-miR-1283, hsa-miR-1285-3p, hsa-miR-1286, hsa-miR-129-5p, hsa-miR-1291, hsa-miR-1292-3p, hsa-miR-1293, hsa-miR-1294, hsa-miR-1295b-3p, hsa-miR-1296-5p, hsa-miR-1298-5p, hsa-miR-1299, hsa-miR-1301-3p, hsa-miR-1304-5p, hsa-miR-1305, hsa-miR-130a-3p, hsa-miR-130a-5p, hsa-miR-130b-3p, hsa-miR-132-3p, hsa-miR-1324, hsa-miR-133b, hsa-miR-134-3p, hsa-miR-136-5p, hsa-miR-138-2-3p,
hsa-miR-138-5p, hsa-miR-139-3p, hsa-miR-140-5p, hsa-miR-141-3p, hsa-miR-142-3p, hsa-miR-142-5p, hsa-miR-143-5p, hsa-miR-144-3p, hsa-miR-145-3p, hsa-miR-145-5p, hsa-miR-1468-3p, hsa-miR-146a-3p, hsa-miR-146b-5p, hsa-miR-1470, hsa-miR-148a-3p, hsa-miR-148a-5p, hsa-miR-148b-3p, hsa-miR-149-3p, hsa-miR-149-5p, hsa-miR-150-5p, hsa-miR-151a-3p, hsa-miR-152-3p, hsa-miR-153-3p, hsa-miR-153-5p, hsa-miR-1537-5p,
hsa-miR-155-5p, hsa-miR-15a-3p, hsa-miR-15a-5p, hsa-miR-15b-5p, hsa-miR-16-1-3p, hsa-miR-16-5p, hsa-miR-17-3p, hsa-miR-17-5p, hsa-miR-181a-2-3p, hsa-miR-181a-5p, hsa-miR-181b-5p, hsa-miR-181c-5p, hsa-miR-181d-5p, hsa-miR-182-5p, hsa-miR-1827, hsa-miR-183-3p, hsa-miR-183-5p, hsa-miR-185-3p, hsa-miR-185-5p, hsa-miR-186-3p, hsa-miR-186-5p, hsa-miR-187-5p, hsa-miR-188-5p, hsa-miR-18a-3p, hsa-miR-18a-5p,
hsa-miR-18b-5p, hsa-miR-1908-3p, hsa-miR-1909-3p, hsa-miR-190a-3p, hsa-miR-190a-5p, hsa-miR-190b-5p, hsa-miR-1910-3p, hsa-miR-1910-5p, hsa-miR-1913, hsa-miR-1915-3p, hsa-miR-192-3p, hsa-miR-192-5p, hsa-miR-193b-3p, hsa-miR-194-3p, hsa-miR-194-5p, hsa-miR-195-5p, hsa-miR-196a-5p, hsa-miR-197-3p, hsa-miR-1972, hsa-miR-1976, hsa-miR-198, hsa-miR-19a-3p, hsa-miR-19a-5p, hsa-miR-19b-3p, hsa-miR-200a-3p,
hsa-miR-200b-3p, hsa-miR-200c-3p, hsa-miR-200c-5p, hsa-miR-202-3p, hsa-miR-202-5p, hsa-miR-203a-3p, hsa-miR-203b-3p, hsa-miR-204-3p, hsa-miR-205-3p, hsa-miR-205-5p, hsa-miR-206, hsa-miR-208a-3p, hsa-miR-208a-5p, hsa-miR-208b-3p, hsa-miR-208b-5p, hsa-miR-20a-3p, hsa-miR-20a-5p, hsa-miR-20b-5p, hsa-miR-21-3p, hsa-miR-21-5p, hsa-miR-210-5p, hsa-miR-2113, hsa-miR-2114-3p, hsa-miR-2116-3p, hsa-miR-2116-5p,
hsa-miR-2117, hsa-miR-212-3p, hsa-miR-214-5p, hsa-miR-215-5p, hsa-miR-216a-5p, hsa-miR-216b-5p, hsa-miR-217-5p, hsa-miR-218-5p, hsa-miR-219a-2-3p, hsa-miR-219b-3p, hsa-miR-22-5p, hsa-miR-221-3p, hsa-miR-221-5p, hsa-miR-222-3p, hsa-miR-223-3p, hsa-miR-223-5p, hsa-miR-2277-3p, hsa-miR-2277-5p, hsa-miR-2355-3p, hsa-miR-23a-3p, hsa-miR-23b-3p, hsa-miR-23c, hsa-miR-24-3p, hsa-miR-2467-3p, hsa-miR-25-3p,
hsa-miR-2681-5p, hsa-miR-26a-5p, hsa-miR-26b-5p, hsa-miR-27a-3p, hsa-miR-27b-3p, hsa-miR-27b-5p, hsa-miR-296-3p, hsa-miR-297, hsa-miR-298, hsa-miR-299-3p, hsa-miR-29a-3p, hsa-miR-29b-3p, hsa-miR-29c-3p, hsa-miR-301a-3p, hsa-miR-301b-3p, hsa-miR-302a-3p, hsa-miR-302a-5p, hsa-miR-302b-3p, hsa-miR-302c-3p, hsa-miR-302d-3p, hsa-miR-302e, hsa-miR-3064-3p, hsa-miR-3064-5p, hsa-miR-30a-3p, hsa-miR-30a-5p,
hsa-miR-30b-3p, hsa-miR-30b-5p, hsa-miR-30c-1-3p, hsa-miR-30c-2-3p, hsa-miR-30c-5p, hsa-miR-30d-3p, hsa-miR-30d-5p, hsa-miR-30e-3p, hsa-miR-30e-5p, hsa-miR-31-3p, hsa-miR-3119, hsa-miR-3121-3p, hsa-miR-3121-5p, hsa-miR-3125, hsa-miR-3126-5p, hsa-miR-3127-3p, hsa-miR-3133, hsa-miR-3137, hsa-miR-3142, hsa-miR-3144-3p, hsa-miR-3144-5p, hsa-miR-3148, hsa-miR-3150a-5p, hsa-miR-3150b-3p, hsa-miR-3150b-5p,
hsa-miR-3151-5p, hsa-miR-3153, hsa-miR-3154, hsa-miR-3156-5p, hsa-miR-3157-5p, hsa-miR-3160-3p, hsa-miR-3160-5p, hsa-miR-3163, hsa-miR-3167, hsa-miR-3168, hsa-miR-3169, hsa-miR-3173-3p, hsa-miR-3173-5p, hsa-miR-3174, hsa-miR-3175, hsa-miR-3176, hsa-miR-3180-5p, hsa-miR-3183, hsa-miR-3184-3p, hsa-miR-3185, hsa-miR-3187-5p, hsa-miR-3189-3p, hsa-miR-3189-5p, hsa-miR-3190-3p, hsa-miR-3190-5p,
hsa-miR-3191-5p, hsa-miR-3192-3p, hsa-miR-3194-3p, hsa-miR-3194-5p, hsa-miR-32-3p, hsa-miR-32-5p, hsa-miR-3201, hsa-miR-320a-3p, hsa-miR-320b, hsa-miR-320d, hsa-miR-320e, hsa-miR-323a-3p, hsa-miR-324-3p, hsa-miR-324-5p, hsa-miR-326, hsa-miR-328-3p, hsa-miR-328-5p, hsa-miR-329-3p, hsa-miR-329-5p, hsa-miR-330-3p, hsa-miR-330-5p, hsa-miR-331-3p, hsa-miR-331-5p, hsa-miR-335-3p, hsa-miR-335-5p,
hsa-miR-337-3p, hsa-miR-338-3p, hsa-miR-338-5p, hsa-miR-339-5p, hsa-miR-33a-5p, hsa-miR-33b-3p, hsa-miR-340-5p, hsa-miR-342-5p, hsa-miR-345-3p, hsa-miR-34a-3p, hsa-miR-34a-5p, hsa-miR-3606-3p, hsa-miR-3606-5p, hsa-miR-3609, hsa-miR-361-5p, hsa-miR-3611, hsa-miR-3613-3p, hsa-miR-3613-5p, hsa-miR-3615, hsa-miR-3616-5p, hsa-miR-3617-5p, hsa-miR-362-3p, hsa-miR-363-3p, hsa-miR-363-5p, hsa-miR-3646,
hsa-miR-3648, hsa-miR-3650, hsa-miR-3652, hsa-miR-3658, hsa-miR-3662, hsa-miR-3664-3p, hsa-miR-3664-5p, hsa-miR-3666, hsa-miR-3667-3p, hsa-miR-3668, hsa-miR-367-3p, hsa-miR-367-5p, hsa-miR-3674, hsa-miR-3675-3p, hsa-miR-3677-5p, hsa-miR-3678-3p, hsa-miR-3679-3p, hsa-miR-3680-3p, hsa-miR-3685, hsa-miR-3688-5p, hsa-miR-3689a-3p, hsa-miR-3689a-5p, hsa-miR-3689b-3p, hsa-miR-3689b-5p, hsa-miR-3689c,
hsa-miR-3689e, hsa-miR-3689f, hsa-miR-3691-3p, hsa-miR-370-3p, hsa-miR-3714, hsa-miR-371a-5p, hsa-miR-371b-5p, hsa-miR-372-3p, hsa-miR-372-5p, hsa-miR-373-3p, hsa-miR-373-5p, hsa-miR-374a-3p, hsa-miR-374a-5p, hsa-miR-374b-5p, hsa-miR-375-3p, hsa-miR-376a-3p, hsa-miR-376b-3p, hsa-miR-376c-3p, hsa-miR-377-3p, hsa-miR-377-5p, hsa-miR-378a-3p, hsa-miR-378b, hsa-miR-378c, hsa-miR-378d, hsa-miR-378e,
hsa-miR-378f, hsa-miR-378h, hsa-miR-378i, hsa-miR-379-3p, hsa-miR-382-3p, hsa-miR-384, hsa-miR-3908, hsa-miR-3910, hsa-miR-3911, hsa-miR-3912-3p, hsa-miR-3912-5p, hsa-miR-3916, hsa-miR-3919, hsa-miR-3922-3p, hsa-miR-3923, hsa-miR-3924, hsa-miR-3925-3p, hsa-miR-3925-5p, hsa-miR-3926, hsa-miR-3927-3p, hsa-miR-3928-3p, hsa-miR-3928-5p, hsa-miR-3934-3p, hsa-miR-3934-5p, hsa-miR-3936,
hsa-miR-3942-3p, hsa-miR-3943, hsa-miR-3945, hsa-miR-3960, hsa-miR-3973, hsa-miR-3975, hsa-miR-3978, hsa-miR-410-3p, hsa-miR-411-3p, hsa-miR-412-3p, hsa-miR-421, hsa-miR-422a, hsa-miR-423-3p, hsa-miR-424-5p, hsa-miR-425-5p, hsa-miR-4251, hsa-miR-4252, hsa-miR-4254, hsa-miR-4257, hsa-miR-4260, hsa-miR-4261, hsa-miR-4262, hsa-miR-4263, hsa-miR-4264, hsa-miR-4265,
hsa-miR-4268, hsa-miR-4272, hsa-miR-4273, hsa-miR-4275, hsa-miR-4276, hsa-miR-4277, hsa-miR-4279, hsa-miR-4282, hsa-miR-4284, hsa-miR-4286, hsa-miR-4287, hsa-miR-429, hsa-miR-4292, hsa-miR-4293, hsa-miR-4295, hsa-miR-4296, hsa-miR-4302, hsa-miR-4303, hsa-miR-4306, hsa-miR-4307, hsa-miR-4308, hsa-miR-431-5p, hsa-miR-4310, hsa-miR-4311, hsa-miR-4315,
hsa-miR-4319, hsa-miR-432-3p, hsa-miR-432-5p, hsa-miR-4322, hsa-miR-4323, hsa-miR-4324, hsa-miR-4325, hsa-miR-4326, hsa-miR-4328, hsa-miR-4329, hsa-miR-433-3p, hsa-miR-4330, hsa-miR-4421, hsa-miR-4422, hsa-miR-4423-5p, hsa-miR-4428, hsa-miR-4430, hsa-miR-4432, hsa-miR-4434, hsa-miR-4435, hsa-miR-4440, hsa-miR-4443, hsa-miR-4444, hsa-miR-4446-3p, hsa-miR-4446-5p,
hsa-miR-4447, hsa-miR-4448, hsa-miR-4452, hsa-miR-4454, hsa-miR-4457, hsa-miR-4458, hsa-miR-4463, hsa-miR-4464, hsa-miR-4467, hsa-miR-4469, hsa-miR-4470, hsa-miR-4472, hsa-miR-4473, hsa-miR-4474-3p, hsa-miR-4476, hsa-miR-4477a, hsa-miR-4477b, hsa-miR-4479, hsa-miR-448, hsa-miR-4480, hsa-miR-4483, hsa-miR-4484, hsa-miR-4487, hsa-miR-4491, hsa-miR-4495,
hsa-miR-4496, hsa-miR-4499, hsa-miR-449b-3p, hsa-miR-4500, hsa-miR-4501, hsa-miR-4503, hsa-miR-4504, hsa-miR-4505, hsa-miR-450b-5p, hsa-miR-4510, hsa-miR-4514, hsa-miR-4516, hsa-miR-4517, hsa-miR-4518, hsa-miR-452-5p, hsa-miR-4521, hsa-miR-4524a-3p, hsa-miR-4524a-5p, hsa-miR-4524b-5p, hsa-miR-4525, hsa-miR-4529-5p, hsa-miR-4531, hsa-miR-4533, hsa-miR-4536-3p, hsa-miR-454-3p,
hsa-miR-454-5p, hsa-miR-4638-3p, hsa-miR-4639-5p, hsa-miR-4640-5p, hsa-miR-4641, hsa-miR-4643, hsa-miR-4644, hsa-miR-4645-3p, hsa-miR-4646-3p, hsa-miR-4646-5p, hsa-miR-4648, hsa-miR-4649-5p, hsa-miR-4650-3p, hsa-miR-4650-5p, hsa-miR-4651, hsa-miR-4654, hsa-miR-4656, hsa-miR-4657, hsa-miR-4659a-3p, hsa-miR-4659a-5p, hsa-miR-4659b-3p, hsa-miR-4659b-5p, hsa-miR-466, hsa-miR-4660, hsa-miR-4662a-5p,
hsa-miR-4663, hsa-miR-4664-5p, hsa-miR-4666a-5p, hsa-miR-4667-3p, hsa-miR-4668-3p, hsa-miR-4668-5p, hsa-miR-4670-3p, hsa-miR-4671-3p, hsa-miR-4672, hsa-miR-4675, hsa-miR-4676-3p, hsa-miR-4676-5p, hsa-miR-4677-5p, hsa-miR-4680-3p, hsa-miR-4682, hsa-miR-4683, hsa-miR-4684-5p, hsa-miR-4685-3p, hsa-miR-4685-5p, hsa-miR-4690-5p, hsa-miR-4691-3p, hsa-miR-4692, hsa-miR-4693-5p, hsa-miR-4694-3p, hsa-miR-4698,
hsa-miR-4699-3p, hsa-miR-4699-5p, hsa-miR-4701-3p, hsa-miR-4704-3p, hsa-miR-4707-3p, hsa-miR-4708-3p, hsa-miR-4711-3p, hsa-miR-4713-3p, hsa-miR-4714-3p, hsa-miR-4714-5p, hsa-miR-4715-3p, hsa-miR-4716-3p, hsa-miR-4716-5p, hsa-miR-4717-3p, hsa-miR-4719, hsa-miR-4720-3p, hsa-miR-4722-3p, hsa-miR-4722-5p, hsa-miR-4723-3p, hsa-miR-4723-5p, hsa-miR-4724-3p, hsa-miR-4724-5p, hsa-miR-4726-5p, hsa-miR-4727-5p, hsa-miR-4728-3p,
hsa-miR-4728-5p, hsa-miR-4729, hsa-miR-4731-3p, hsa-miR-4732-3p, hsa-miR-4733-5p, hsa-miR-4735-3p, hsa-miR-4735-5p, hsa-miR-4736, hsa-miR-4738-5p, hsa-miR-4741, hsa-miR-4742-3p, hsa-miR-4742-5p, hsa-miR-4743-5p, hsa-miR-4747-3p, hsa-miR-4747-5p, hsa-miR-4748, hsa-miR-4752, hsa-miR-4753-3p, hsa-miR-4755-3p, hsa-miR-4755-5p, hsa-miR-4756-3p, hsa-miR-4758-3p, hsa-miR-4761-3p, hsa-miR-4761-5p, hsa-miR-4762-3p,
hsa-miR-4762-5p, hsa-miR-4763-3p, hsa-miR-4764-5p, hsa-miR-4766-5p, hsa-miR-4768-3p, hsa-miR-4768-5p, hsa-miR-4769-3p, hsa-miR-4769-5p, hsa-miR-4773, hsa-miR-4775, hsa-miR-4776-3p, hsa-miR-4778-3p, hsa-miR-4779, hsa-miR-4781-3p, hsa-miR-4782-5p, hsa-miR-4784, hsa-miR-4786-3p, hsa-miR-4786-5p, hsa-miR-4789-3p, hsa-miR-4789-5p, hsa-miR-4790-5p, hsa-miR-4791, hsa-miR-4793-3p, hsa-miR-4794, hsa-miR-4795-3p,
hsa-miR-4795-5p, hsa-miR-4796-3p, hsa-miR-4796-5p, hsa-miR-4797-3p, hsa-miR-4799-5p, hsa-miR-4801, hsa-miR-4802-3p, hsa-miR-4804-3p, hsa-miR-484, hsa-miR-485-5p, hsa-miR-486-3p, hsa-miR-490-3p, hsa-miR-490-5p, hsa-miR-491-5p, hsa-miR-493-3p, hsa-miR-493-5p, hsa-miR-494-3p, hsa-miR-495-5p, hsa-miR-496, hsa-miR-497-3p, hsa-miR-497-5p, hsa-miR-498-5p, hsa-miR-499a-5p, hsa-miR-5001-3p, hsa-miR-5003-3p,
hsa-miR-5004-3p, hsa-miR-5006-3p, hsa-miR-5007-3p, hsa-miR-5007-5p, hsa-miR-5008-3p, hsa-miR-5009-3p, hsa-miR-500b-3p, hsa-miR-501-5p, hsa-miR-5010-3p, hsa-miR-5010-5p, hsa-miR-5011-3p, hsa-miR-5011-5p, hsa-miR-503-5p, hsa-miR-504-3p, hsa-miR-505-3p, hsa-miR-506-3p, hsa-miR-507, hsa-miR-508-5p, hsa-miR-5094, hsa-miR-5100, hsa-miR-511-3p, hsa-miR-511-5p, hsa-miR-513a-3p, hsa-miR-513a-5p, hsa-miR-513b-5p,
hsa-miR-513c-3p, hsa-miR-514a-5p, hsa-miR-515-3p, hsa-miR-515-5p, hsa-miR-516b-5p, hsa-miR-517a-3p, hsa-miR-517b-3p, hsa-miR-517c-3p, hsa-miR-5186, hsa-miR-5189-5p, hsa-miR-518a-3p, hsa-miR-518b, hsa-miR-518c-3p, hsa-miR-518c-5p, hsa-miR-518d-3p, hsa-miR-518f-3p, hsa-miR-5190, hsa-miR-5192, hsa-miR-5196-5p, hsa-miR-5197-3p, hsa-miR-5197-5p, hsa-miR-519a-3p, hsa-miR-519b-3p, hsa-miR-519c-3p, hsa-miR-519d-3p,
hsa-miR-519e-3p, hsa-miR-519e-5p, hsa-miR-520a-3p, hsa-miR-520a-5p, hsa-miR-520b-3p, hsa-miR-520c-3p, hsa-miR-520d-3p, hsa-miR-520d-5p, hsa-miR-520e-3p, hsa-miR-520f-5p, hsa-miR-520g-3p, hsa-miR-520h, hsa-miR-524-5p, hsa-miR-525-5p, hsa-miR-526b-3p, hsa-miR-526b-5p, hsa-miR-539-3p, hsa-miR-539-5p, hsa-miR-541-3p, hsa-miR-541-5p, hsa-miR-542-3p, hsa-miR-544b, hsa-miR-545-3p, hsa-miR-545-5p, hsa-miR-548a-3p,
hsa-miR-548a-5p, hsa-miR-548aa, hsa-miR-548ab, hsa-miR-548ac, hsa-miR-548ad-5p, hsa-miR-548ae-3p, hsa-miR-548ae-5p, hsa-miR-548ah-5p, hsa-miR-548aj-3p, hsa-miR-548aj-5p, hsa-miR-548ak, hsa-miR-548am-5p, hsa-miR-548an, hsa-miR-548ao-5p, hsa-miR-548ap-3p, hsa-miR-548ap-5p, hsa-miR-548aq-3p, hsa-miR-548aq-5p, hsa-miR-548ar-3p, hsa-miR-548ar-5p, hsa-miR-548as-3p, hsa-miR-548as-5p, hsa-miR-548at-3p, hsa-miR-548au-5p, hsa-miR-548av-3p,
hsa-miR-548av-5p, hsa-miR-548aw, hsa-miR-548ax, hsa-miR-548ay-3p, hsa-miR-548ay-5p, hsa-miR-548az-3p, hsa-miR-548az-5p, hsa-miR-548b-5p, hsa-miR-548bb-3p, hsa-miR-548bb-5p, hsa-miR-548c-3p, hsa-miR-548c-5p, hsa-miR-548d-3p, hsa-miR-548d-5p, hsa-miR-548e-3p, hsa-miR-548e-5p, hsa-miR-548f-3p, hsa-miR-548f-5p, hsa-miR-548g-3p, hsa-miR-548g-5p, hsa-miR-548h-3p, hsa-miR-548h-5p, hsa-miR-548i, hsa-miR-548j-5p, hsa-miR-548k,
hsa-miR-548l, hsa-miR-548m, hsa-miR-548n, hsa-miR-548o-3p, hsa-miR-548o-5p, hsa-miR-548p, hsa-miR-548q, hsa-miR-548s, hsa-miR-548t-3p, hsa-miR-548t-5p, hsa-miR-548v, hsa-miR-548w, hsa-miR-548x-3p, hsa-miR-548x-5p, hsa-miR-548y, hsa-miR-548z, hsa-miR-550a-3-5p, hsa-miR-550a-3p, hsa-miR-550a-5p, hsa-miR-550b-3p, hsa-miR-551b-5p, hsa-miR-552-3p, hsa-miR-552-5p, hsa-miR-555, hsa-miR-557,
hsa-miR-558, hsa-miR-5582-3p, hsa-miR-5582-5p, hsa-miR-5583-3p, hsa-miR-5585-3p, hsa-miR-5585-5p, hsa-miR-5587-5p, hsa-miR-5589-5p, hsa-miR-559, hsa-miR-5590-3p, hsa-miR-561-3p, hsa-miR-562, hsa-miR-567, hsa-miR-568, hsa-miR-5680, hsa-miR-5681a, hsa-miR-5683, hsa-miR-5689, hsa-miR-5690, hsa-miR-5691, hsa-miR-5692a, hsa-miR-5693, hsa-miR-5696, hsa-miR-5698, hsa-miR-5699-3p,
hsa-miR-5699-5p, hsa-miR-570-3p, hsa-miR-5703, hsa-miR-5706, hsa-miR-573, hsa-miR-574-5p, hsa-miR-575, hsa-miR-576-5p, hsa-miR-577, hsa-miR-578, hsa-miR-5787, hsa-miR-579-3p, hsa-miR-583, hsa-miR-584-3p, hsa-miR-586, hsa-miR-587, hsa-miR-590-3p, hsa-miR-593-3p, hsa-miR-593-5p, hsa-miR-597-3p, hsa-miR-599, hsa-miR-604, hsa-miR-605-3p, hsa-miR-607, hsa-miR-6072,
hsa-miR-6073, hsa-miR-6074, hsa-miR-6076, hsa-miR-6077, hsa-miR-608, hsa-miR-6083, hsa-miR-6086, hsa-miR-6089, hsa-miR-609, hsa-miR-612, hsa-miR-6124, hsa-miR-6127, hsa-miR-6129, hsa-miR-613, hsa-miR-6130, hsa-miR-6133, hsa-miR-6134, hsa-miR-615-3p, hsa-miR-616-5p, hsa-miR-619-3p, hsa-miR-620, hsa-miR-624-3p, hsa-miR-625-3p, hsa-miR-627-3p, hsa-miR-628-3p,
hsa-miR-629-3p, hsa-miR-629-5p, hsa-miR-630, hsa-miR-634, hsa-miR-635, hsa-miR-636, hsa-miR-637, hsa-miR-641, hsa-miR-642a-3p, hsa-miR-642a-5p, hsa-miR-642b-3p, hsa-miR-646, hsa-miR-647, hsa-miR-649, hsa-miR-6499-3p, hsa-miR-6501-5p, hsa-miR-6504-3p, hsa-miR-6504-5p, hsa-miR-6505-3p, hsa-miR-6505-5p, hsa-miR-6507-5p, hsa-miR-6509-5p, hsa-miR-651-3p, hsa-miR-651-5p, hsa-miR-6511a-3p,
hsa-miR-6511a-5p, hsa-miR-6511b-3p, hsa-miR-6512-3p, hsa-miR-6514-3p, hsa-miR-6515-3p, hsa-miR-6515-5p, hsa-miR-652-5p, hsa-miR-653-5p, hsa-miR-654-5p, hsa-miR-655-5p, hsa-miR-656-3p, hsa-miR-656-5p, hsa-miR-657, hsa-miR-659-5p, hsa-miR-660-5p, hsa-miR-661, hsa-miR-664a-5p, hsa-miR-664b-3p, hsa-miR-665, hsa-miR-668-3p, hsa-miR-670-5p, hsa-miR-671-5p, hsa-miR-6715a-3p, hsa-miR-6715b-3p, hsa-miR-6720-5p,
hsa-miR-6721-5p, hsa-miR-6722-3p, hsa-miR-6727-3p, hsa-miR-6729-3p, hsa-miR-6729-5p, hsa-miR-6730-3p, hsa-miR-6731-5p, hsa-miR-6732-3p, hsa-miR-6733-5p, hsa-miR-6734-3p, hsa-miR-6734-5p, hsa-miR-6736-5p, hsa-miR-6737-3p, hsa-miR-6737-5p, hsa-miR-6738-3p, hsa-miR-6739-3p, hsa-miR-6739-5p, hsa-miR-6742-5p, hsa-miR-6743-3p, hsa-miR-6745, hsa-miR-6747-5p, hsa-miR-6750-5p, hsa-miR-6751-3p, hsa-miR-6751-5p, hsa-miR-6752-3p,
hsa-miR-6752-5p, hsa-miR-6754-3p, hsa-miR-6756-3p, hsa-miR-6756-5p, hsa-miR-6757-3p, hsa-miR-6758-5p, hsa-miR-6759-5p, hsa-miR-676-5p, hsa-miR-6760-5p, hsa-miR-6761-5p, hsa-miR-6762-3p, hsa-miR-6762-5p, hsa-miR-6764-3p, hsa-miR-6764-5p, hsa-miR-6766-5p, hsa-miR-6768-3p, hsa-miR-6768-5p, hsa-miR-6769a-3p, hsa-miR-6769b-3p, hsa-miR-6770-5p, hsa-miR-6771-3p, hsa-miR-6772-3p, hsa-miR-6773-3p, hsa-miR-6774-5p, hsa-miR-6775-3p,
hsa-miR-6776-5p, hsa-miR-6778-3p, hsa-miR-6778-5p, hsa-miR-6779-5p, hsa-miR-6780a-3p, hsa-miR-6780a-5p, hsa-miR-6783-5p, hsa-miR-6784-3p, hsa-miR-6785-5p, hsa-miR-6788-5p, hsa-miR-6791-5p, hsa-miR-6792-5p, hsa-miR-6793-3p, hsa-miR-6794-5p, hsa-miR-6795-5p, hsa-miR-6796-5p, hsa-miR-6797-3p, hsa-miR-6797-5p, hsa-miR-6798-5p, hsa-miR-6799-3p, hsa-miR-6799-5p, hsa-miR-6800-5p, hsa-miR-6803-5p, hsa-miR-6804-5p, hsa-miR-6805-3p,
hsa-miR-6806-3p, hsa-miR-6807-3p, hsa-miR-6808-3p, hsa-miR-6808-5p, hsa-miR-6809-3p, hsa-miR-6811-3p, hsa-miR-6812-3p, hsa-miR-6812-5p, hsa-miR-6814-5p, hsa-miR-6815-5p, hsa-miR-6817-5p, hsa-miR-6818-3p, hsa-miR-6819-3p, hsa-miR-6819-5p, hsa-miR-6822-3p, hsa-miR-6822-5p, hsa-miR-6823-3p, hsa-miR-6823-5p, hsa-miR-6824-3p, hsa-miR-6825-5p, hsa-miR-6826-3p, hsa-miR-6830-5p, hsa-miR-6831-5p, hsa-miR-6832-3p, hsa-miR-6833-3p,
hsa-miR-6833-5p, hsa-miR-6834-5p, hsa-miR-6835-3p, hsa-miR-6835-5p, hsa-miR-6837-3p, hsa-miR-6837-5p, hsa-miR-6838-5p, hsa-miR-6842-3p, hsa-miR-6842-5p, hsa-miR-6843-3p, hsa-miR-6844, hsa-miR-6845-3p, hsa-miR-6845-5p, hsa-miR-6846-5p, hsa-miR-6847-3p, hsa-miR-6847-5p, hsa-miR-6848-3p, hsa-miR-6848-5p, hsa-miR-6849-3p, hsa-miR-6854-3p, hsa-miR-6854-5p, hsa-miR-6856-5p, hsa-miR-6858-3p, hsa-miR-6859-5p, hsa-miR-6860,
hsa-miR-6862-3p, hsa-miR-6863, hsa-miR-6865-5p, hsa-miR-6866-3p, hsa-miR-6867-3p, hsa-miR-6868-3p, hsa-miR-6868-5p, hsa-miR-6869-3p, hsa-miR-6870-5p, hsa-miR-6873-5p, hsa-miR-6875-3p, hsa-miR-6875-5p, hsa-miR-6876-5p, hsa-miR-6877-3p, hsa-miR-6877-5p, hsa-miR-6878-5p, hsa-miR-6879-3p, hsa-miR-6880-5p, hsa-miR-6881-3p, hsa-miR-6881-5p, hsa-miR-6883-3p, hsa-miR-6883-5p, hsa-miR-6884-3p, hsa-miR-6884-5p, hsa-miR-6885-5p,
hsa-miR-6886-5p, hsa-miR-6887-5p, hsa-miR-6889-3p, hsa-miR-6889-5p, hsa-miR-6890-3p, hsa-miR-6891-3p, hsa-miR-6891-5p, hsa-miR-6893-3p, hsa-miR-6893-5p, hsa-miR-6895-3p, hsa-miR-7-5p, hsa-miR-7106-5p, hsa-miR-7108-3p, hsa-miR-7109-3p, hsa-miR-7109-5p, hsa-miR-7110-5p, hsa-miR-7111-3p, hsa-miR-7111-5p, hsa-miR-7113-3p, hsa-miR-7114-5p, hsa-miR-7150, hsa-miR-7151-3p, hsa-miR-7153-3p, hsa-miR-7154-5p, hsa-miR-7155-5p,
hsa-miR-7156-5p, hsa-miR-7157-3p, hsa-miR-7157-5p, hsa-miR-7158-3p, hsa-miR-7159-3p, hsa-miR-7159-5p, hsa-miR-7160-5p, hsa-miR-7162-3p, hsa-miR-744-5p, hsa-miR-758-3p, hsa-miR-760, hsa-miR-764, hsa-miR-765, hsa-miR-766-3p, hsa-miR-766-5p, hsa-miR-7702, hsa-miR-7703, hsa-miR-7844-5p, hsa-miR-7847-3p, hsa-miR-7849-3p, hsa-miR-7850-5p, hsa-miR-7853-5p, hsa-miR-7854-3p, hsa-miR-7856-5p, hsa-miR-802,
hsa-miR-8054, hsa-miR-8057, hsa-miR-8060, hsa-miR-8063, hsa-miR-8070, hsa-miR-8072, hsa-miR-8073, hsa-miR-8077, hsa-miR-8084, hsa-miR-8085, hsa-miR-8087, hsa-miR-8485, hsa-miR-873-5p, hsa-miR-875-3p, hsa-miR-875-5p, hsa-miR-877-3p, hsa-miR-877-5p, hsa-miR-885-3p, hsa-miR-885-5p, hsa-miR-887-5p, hsa-miR-888-3p, hsa-miR-888-5p, hsa-miR-889-3p, hsa-miR-890, hsa-miR-892c-3p,
hsa-miR-9-3p, hsa-miR-9-5p, hsa-miR-921, hsa-miR-922, hsa-miR-92a-2-5p, hsa-miR-92a-3p, hsa-miR-92b-3p, hsa-miR-93-3p, hsa-miR-93-5p, hsa-miR-935, hsa-miR-939-3p, hsa-miR-940, hsa-miR-942-3p, hsa-miR-942-5p, hsa-miR-943, hsa-miR-944, hsa-miR-95-3p, hsa-miR-95-5p, hsa-miR-96-5p, hsa-miR-98-3p, hsa-miR-98-5p
